negative regulation of calcium ion transport (GO:0051926)
Mus musculus, miEAA, GO Annotations indirect mature

microRNAs (21):
mmu-miR-101a-3p, mmu-miR-101b-3p, mmu-miR-124-3p, mmu-miR-129-5p, mmu-miR-134-5p, mmu-miR-149-5p, mmu-miR-181a-5p, mmu-miR-26a-5p, mmu-miR-26b-5p, mmu-miR-298-5p, mmu-miR-3074-2-3p, mmu-miR-30e-5p, mmu-miR-3102-5p, mmu-miR-324-3p, mmu-miR-425-5p, mmu-miR-450b-5p, mmu-miR-5101, mmu-miR-5128, mmu-miR-669n, mmu-miR-7b-5p, mmu-miR-9-5p
